GO term: regulatory region RNA binding
Species: Homo sapiens
Database: Gene Ontology annotations
Description: Binding to a RNA region that regulates a nucleic acid-based process. Such processes include transcription, DNA replication, and DNA repair.
Identifier: GO:0001069
Parent terms: is a transcription regulatory region nucleic acid binding; is a RNA binding
Aspect: molecular function
Evidence codes: IDA direct assay; IEA electronic annotation

Genes annotated directly (1):
- DHX9 (DExH-box helicase 9): enables, IDA PMID:28355180; IEA
